Gene list: RRM 1
Species: Homo sapiens
Database: Enrichr library Pfam Domains 2019
Set type: genes whose proteins contain a domain or belong to a family
Resource: https://pfam.xfam.org/

Genes (206):
RBMS3, HNRNPM, PABPC1, PABPC4L, RBM44, DAZ1, PTBP3, DAZAP1, EIF4H, DAZL, RBM3, ELAVL4, NUCLEOLIN, SRSF1, PABPC4, LARP7, NOL8, RBPMS, SRSF7, HNRNPCL1, SCAF4, HNRNPH1, RBM22, HNRNPF, RBMY1D,
RBM5, SRSF8, RBM28, RBM18, RBMS2, PPIE, SAFB2, HNRNPA2B1, MSI2, HNRNPLL, CSTF2, RBM14, CSTF2T, HNRNPA3, SRSF12, SLTM, U2AF2, RBFOX3, HNRNPA1, MYEF2, HNRNPC, RBMY1F, RBM19, IGF2BP2, RAVER1,
CELF3, ZNF638, RBPMS2, ZRSR2P1, HNRNPD, G3BP1, CIRBP, RBMY1B, ENOX1, RBM10, SYNCRIP, TRA2A, RBM47, PPIL4, RBM12B, MSI1, SNRNP35, CNOT4, U2SURP, HTATSF1, CELF5, RBM41, RBFOX1, FUS, RBM12,
SRSF3, EWSR1, NONO, TIA1, EIF3G, RALYL, DNAJC17, HNRNPL, HNRNPCL2, SART3, ELAVL1, RBM39, PABPC1L2A, GRSF1, IGF2BP3, NIFK, DAZ4, SCAF8, HNRNPAB, SF3B4, RBM25, RBMX, RBFOX2, EIF3B, TARDBP,
U2AF1, RBM23, RBMY1J, PABPN1, CELF1, RBM4B, RNPC3, SNRNP70, CPSF7, HNRNPCL3, SSB, RBMY1C, LOC102724594, TIAL1, PABPC5, SRSF9, RBM4, SNRPB2, A1CF, HNRNPH2, ELAVL3, PSPC1, IGF2BP1, RBM38, REXO5,
SNRPA, PPARGC1B, RBM15, SAFB, MTHFSD, HNRNPA1L2, SREK1, CELF4, RBM45, RALY, ALYREF, TDRD10, PUF60, SF3B6, HNRNPH3, NCBP2L, RBM24, PTBP1, HNRNPDL, TRA2B, BOLL, U2AF1L4, RBM15B, SETD1B, CELF2,
RBMY1E, TUT1, RNPS1, RBM7, TAF15, RBM42, RBM34, SRSF2, RDM1, SFPQ, RBM17, HNRNPCL4, SRSF10, PTBP2, CPSF6, NCBP2, DAZ3, RAVER2, RBMY1A1, PPARGC1A, SRSF11, HNRNPR, RBMXL3, RBMXL1, ZCRB1,
ENOX2, SETD1A, UHMK1, G3BP2, SRSF4, ZRSR2, TRNAU1AP, EIF4B, RBM46, PABPC1L, SRSF5, SLIRP, NELFE, PABPC1L2B, RBM11, RBM8A, DND1, CELF6, HNRNPA0, POLDIP3, SPEN, RBMXL2, SRSF6, TNRC6C, PPRC1,
ELAVL2, PABPN1L, RBMS1, DAZ2, PABPC3, RBMX2
